endometrial cancer
Caenorhabditis elegans, Alliance of Genome Resources disease annotations

A uterine cancer that is located in tissues lining the uterus.

Identifier: DOID:1380
Synonyms: cancer of endometrium; cancer of the endometrium; endometrial Ca; endometrial cancers; endometrium cancer; endometrium cancers
Parent terms: is a endometriosis; is a uterine cancer; is a Endometrial Neoplasms
Child terms with annotated genes: endometrial carcinoma (67); gestational trophoblastic neoplasm (5); endometrial stromal tumor (1)
Evidence codes: IEA electronic annotation

Associated genes (56):
- glp-1 (glp-1/Notch intracellular domain): marker via orthology, IEA based on NOTCH1 (Hsa)
- pole-1 (DNA polymerase epsilon catalytic subunit): implicated via orthology, IEA based on POLE (Hsa); IEA based on POL2 (Sce)
- cdc-25.3 (M-phase inducer phosphatase cdc-25.3): implicated via orthology, IEA based on CDC25C (Hsa)
- ugt-37 (glucuronosyltransferase): implicated via orthology, IEA based on UGT1A1 (Hsa)
- apr-1 (Adenomatous polyposis coli protein;Adenomatous polyposis coli protein-related protein 1): implicated via orthology, IEA based on APC (Hsa)
- chil-13 (GH18 domain-containing protein): marker via orthology, IEA based on CHI3L1 (Hsa)
- akt-2 (Serine/threonine-protein kinase akt-2): implicated via orthology, IEA based on AKT2 (Hsa)
- chil-24 (GH18 domain-containing protein): marker via orthology, IEA based on CHI3L1 (Hsa)
- chil-15 (GH18 domain-containing protein): marker via orthology, IEA based on CHI3L1 (Hsa)
- unc-16 (JNK-interacting protein): marker via orthology, IEA based on SPAG9 (Hsa)
- chil-11 (GH18 domain-containing protein): marker via orthology, IEA based on CHI3L1 (Hsa)
- hmp-2 (Armadillo/beta-catenin-like repeat protein;Beta-catenin-like protein hmp-2): marker via orthology, IEA based on JUP (Hsa)
- exo-3 (DNA-(apurinic or apyrimidinic site) endonuclease;exodeoxyribonuclease III): implicated via orthology, IEA based on APEX1 (Hsa)
- cri-2 (Putative metalloproteinase inhibitor tag-225): marker via orthology, IEA based on TIMP4 (Hsa)
- lin-12 (lin-12/Notch intracellular domain): marker via orthology, IEA based on NOTCH1 (Hsa), NOTCH4 (Hsa)
- chil-23 (GH18 domain-containing protein): marker via orthology, IEA based on CHI3L1 (Hsa)
- ugt-62 (UDP-glucuronosyltransferase): implicated via orthology, IEA based on UGT1A1 (Hsa)
- chil-8 (GH18 domain-containing protein): marker via orthology, IEA based on CHI3L1 (Hsa)
- ssu-1 (Sulfotransferase ssu-1): implicated via orthology, IEA based on SULT1A1 (Hsa), SULT1E1 (Hsa)
- ugt-41 (glucuronosyltransferase): implicated via orthology, IEA based on UGT1A1 (Hsa)
- pgm-1 (phosphoglucomutase (alpha-D-glucose-1,6-bisphosphate-dependent)): implicated via orthology, IEA based on PGM1 (Hsa)
- coh-1 (Rad21/Rec8-like protein C-terminal eukaryotic domain-containing protein;Rad21_Rec8 domain-containing protein): implicated via orthology, IEA based on RAD21 (Hsa)
- ced-9 (Apoptosis regulator ced-9): marker via orthology, IEA based on BCL2L1 (Hsa)
- let-756 (Protein let-756): marker via orthology, IEA based on FGF1 (Hsa), FGF2 (Hsa)
- age-1 (Phosphatidylinositol 3-kinase age-1): implicated via orthology, IEA based on PIK3CD (Hsa) | marker via orthology, IEA based on PIK3CB (Hsa)
- ugt-40 (glucuronosyltransferase): implicated via orthology, IEA based on UGT1A1 (Hsa)
- chil-17 (GH18 domain-containing protein): marker via orthology, IEA based on CHI3L1 (Hsa)
- scc-1 (Sister chromatid cohesion protein 1): implicated via orthology, IEA based on RAD21 (Hsa)
- cht-1 (putative endochitinase): marker via orthology, IEA based on CHI3L1 (Hsa)
- rnt-1 (Runt-related transcription factor rnt-1): marker via orthology, IEA based on RUNX1 (Hsa)
- sma-2 (Dwarfin sma-2;MH2 domain-containing protein): marker via orthology, IEA based on SMAD2 (Hsa), SMAD3 (Hsa)
- zmp-6 (Peptidase metallopeptidase domain-containing protein): marker via orthology, IEA based on MMP7 (Hsa)
- ugt-52 (glucuronosyltransferase): implicated via orthology, IEA based on UGT1A1 (Hsa)
- ugt-39 (glucuronosyltransferase): implicated via orthology, IEA based on UGT1A1 (Hsa)
- aap-1 (SH2 domain-containing protein): implicated via orthology, IEA based on PIK3R1 (Hsa)
- cdc-25.4 (M-phase inducer phosphatase): implicated via orthology, IEA based on CDC25C (Hsa) | marker via orthology, IEA based on CDC25B (Hsa)
- chil-18 (GH18 domain-containing protein): marker via orthology, IEA based on CHI3L1 (Hsa)
- cdc-25.2 (M-phase inducer phosphatase;M-phase inducer phosphatase cdc-25.2): marker via orthology, IEA based on CDC25B (Hsa)
- daf-18 (Phosphatidylinositol 3,4,5-trisphosphate 3-phosphatase and dual-specificity protein phosphatase daf-18): implicated via orthology, IEA based on Pten (Mmu)
- cdc-25.1 (M-phase inducer phosphatase cdc-25.1): marker via orthology, IEA based on CDC25B (Hsa) | implicated via orthology, IEA based on CDC25C (Hsa)
- ugt-61 (UDP-glucuronosyltransferase): implicated via orthology, IEA based on UGT1A1 (Hsa)
- bag-1 (BAG family molecular chaperone regulator 1): marker via orthology, IEA based on BAG1 (Hsa)
- cyp-29A4 (Cytochrome P450): implicated via orthology, IEA based on CYP19A1 (Hsa)
- rme-2 (EGF-like domain-containing protein): implicated via orthology, IEA based on EGF (Hsa)
- pold-1 (DNA polymerase delta catalytic subunit): implicated via orthology, IEA based on POL3 (Sce)
- ugt-42 (glucuronosyltransferase): implicated via orthology, IEA based on UGT1A1 (Hsa)
- par-4 (Serine/threonine-protein kinase par-4): implicated via orthology, IEA based on Stk11 (Mmu) | marker via orthology, IEA based on STK11 (Hsa)
- mre-11 (Double-strand break repair protein mre-11): implicated via orthology, IEA based on MRE11 (Hsa)
- akt-1 (Serine/threonine-protein kinase akt-1): implicated via orthology, IEA based on AKT2 (Hsa)
- atm-1 (Serine/threonine-protein kinase ATM): implicated via orthology, IEA based on ATM (Hsa)
- msh-6 (DNA mismatch repair protein): implicated via orthology, IEA based on MSH6 (Hsa)
- plr-1 (putative E3 ubiquitin-protein ligase plr-1): implicated via orthology, IEA based on RNF43 (Hsa)
- chil-2 (GH18 domain-containing protein): marker via orthology, IEA based on CHI3L1 (Hsa)
- tsp-6 (Tetraspanin): marker via orthology, IEA based on CD9 (Hsa)
- tag-68 (Mothers against decapentaplegic homolog): marker via orthology, IEA based on SMAD7 (Hsa)
- mcm-4 (DNA replication licensing factor mcm-4): implicated via orthology, IEA based on MCM4 (Sce)

Further genes annotated to more specific terms (62):
- air-2 (Aurora/IPL1-related protein kinase 2)
- bir-1 (Chromosomal passenger complex protein bir-1)
- bir-2 (Baculoviral IAP repeat-containing protein bir-2)
- C36B7.2 (Protein kinase domain-containing protein)
- C54G4.4 (Sushi, von Willebrand factor type A, EGF and pentraxin domain-containing protein 1)
- cah-5 (Putative carbonic anhydrase 5)
- ccm-3 (Programmed cell death protein 10 homolog)
- ceh-24 (Homeobox protein ceh-24)
- chk-2 (Serine/threonine-protein kinase chk-2)
- chkr-2 (non-specific serine/threonine protein kinase)
- cki-1 (Cyclin-dependent kinase inhibitor 1)
- cki-2 (Cyclin-dependent kinase inhibitor domain-containing protein)
- cua-1 (P-type Cu(+) transporter)
- cwn-1 (Protein Wnt-1)
- cwn-2 (Protein Wnt-2)
- cyb-1 (G2/mitotic-specific cyclin-B1)
- cyb-2.1 (G2/mitotic-specific cyclin-B)
- cyb-2.2 (Cyclin N-terminal domain-containing protein)
- cye-1 (G1/S-specific cyclin-E)
- daf-16 (Forkhead box protein O)
- dbl-1 (Protein dbl-1)
- eftu-2 (Tr-type G domain-containing protein)
- egl-15 (Myoblast growth factor receptor egl-15;receptor protein-tyrosine kinase)
- enol-1 (Enolase)
- F49B2.6 (Aminopeptidase)
- F59F5.3 (Protein kinase domain-containing protein)
- ftt-2 (14-3-3 domain-containing protein;14-3-3-like protein 2)
- gei-8 (Nuclear receptor corepressor 1)
- gpx-3 (Glutathione peroxidase 3)
- gpx-4 (Glutathione peroxidase)
- gpx-5 (Glutathione peroxidase)
- gsk-3 (Glycogen synthase kinase-3)
- hda-2 (Putative histone deacetylase 2)
- jun-1 (BZIP domain-containing protein;Transcription factor jun-1)
- K03B8.6 (uncharacterized protein)
- kin-32 (Inactive tyrosine-protein kinase kin-32)
- let-23 (Receptor tyrosine-protein kinase let-23;receptor protein-tyrosine kinase)
- let-526 (ARID domain-containing protein)
- let-60 (Ras protein let-60)
- lin-45 (Raf homolog serine/threonine-protein kinase)
- mlh-1 (DNA mismatch repair protein S5 domain-containing protein)
- mpk-1 (Mitogen-activated protein kinase mpk-1)
- msh-2 (DNA mismatch repair proteins mutS family domain-containing protein)
- ost-1 (Kazal-like domain-containing protein;SPARC)
- par-5 (14-3-3 domain-containing protein;14-3-3-like protein 1)
- pkc-2 (Protein kinase C;Protein kinase C-like 2)
- rnr-2 (Ribonucleoside-diphosphate reductase small chain)
- rsf-1 (Ras association domain-containing protein 1 homolog)
- sem-5 (Sex muscle abnormal protein 5)
- sftb-1 (Splicing factor 3B subunit 1 domain-containing protein)
- sma-4 (Dwarfin sma-4;MH2 domain-containing protein)
- T15B7.1 (Fibrinogen C-terminal domain-containing protein)
- tes-1 (uncharacterized protein)
- timp-1 (NTR domain-containing protein)
- tsg-101 (Tumor susceptibility gene 101 protein)
- tsp-5 (Tetraspanin)
- tsp-8 (Tetraspanin)
- ver-1 (Protein ver-1)
- ver-3 (Tyrosine-protein kinase receptor ver-3)
- ver-4 (Tyrosine-protein kinase receptor ver-4)
- ZK154.4 (uncharacterized protein)
- zmp-5 (Peptidase metallopeptidase domain-containing protein)
